Relations of Homo sapiens JAKMIP2 in MSigDB transcription factor motif sets, through Pathway Commons

JAKMIP2 has its expression controlled by CEBPA; DDIT3; EN1; ESRRA; FOXM1; MAZ; MYOD1; NFE2L1; PAX4; PITX2; POU1F1; REPIN1; RORA; SMAD1; SOX9; SPI1; ZEB1.